MP_ABNORMAL_A_WAVE_IMPLICIT_TIME
Mus musculus, MSigDB 2026.2.Mm, Mammalian Phenotype Ontology

anomaly in the time from the onset of light stimulus to the peak of the a-wave

Exact source: MP:0012038

Members (5):
- Rbp4 (retinol binding protein 4, plasma)
- Lrit3 (leucine-rich repeat, immunoglobulin-like and transmembrane domains 3)
- Fam161a (family with sequence similarity 161, member A)
- Cfap418 (cilia and flagella associated protein 418)
- Cdh23 (cadherin related 23 (otocadherin))
